PMC8226250-Table 6.XLSX-Sheet1-Supplementary Table 4 Up And Down-Regulated Genes In Proerythroblasts Of DBA Patients
Homo sapiens, Enrichr library Rummagene signatures

Study: PMC8226250
Set type: gene sets mined from supplementary tables of open-access papers
Resource: https://rummagene.com/

Labelled up (729):
AAR2, ABHD2, ABHD4, ABHD5, ACLY, ACO2, ACSL3, ACTB, ACTN4, ACTR3, ADAR, ADIPOR1, ADM, ADNP2, ADPGK, AFF1, AHSP, AKAP8L, AKR1B1, ALAS1, ALYREF, AMBRA1, AMMECR1L, ANAPC13, ANAPC16,
ANKLE2, ANKRD13A, ANPEP, AP1B1, AP1G1, AP1M1, AP2M1, AP2S1, AP3M1, APOC1, APRT, ARCN1, AREL1, ARF1, ARF4, ARHGAP1, ARHGAP17, ARID1B, ARID2, ARID4B, ARIH1, ARIH2, ARL6IP1, ARL8A, ARL8B,
ARMC8, ARNT, ARPC1B, ARPC2, ARRDC3, ASAP2, ASF1B, ATF4, ATF6, ATG3, ATP13A3, ATP1A1, ATP2B4, ATP5F1A, ATP5F1C, ATP5MG, ATP5MGL, ATP5PB, ATP5PO, ATP6AP2, ATP6V1B2, ATPAF1, ATRAID, ATXN2L, BAD,
BAG3, BAG6, BANF1, BAZ2A, BCKDHA, BCKDK, BCL2L1, BCL2L11, BHLHE40, BIN2, BMPR2, BRAF, BRK1, BSG, BUB3, C1QBP, C2CD2L, CA1, CAMTA2, CAPG, CAPN1, CAPNS1, CAPRIN1, CAPZA1, CASP3,
CCDC88A, CCNB2, CCND2, CCNJ, CCNT1, CCT3, CD36, CD81, CDC37, CDC42SE1, CDK13, CDK4, CDK9, CDKN1A, CENPC, CERS2, CHAMP1, CHCHD2, CHCHD2P9, CHCHD3, CHMP4B, CHMP4BP1, CHP1, CHST11, CIC,
CLK3, CLTC, CMTM6, CNOT2, COPE, COPS3, COPZ1, CORO1A, CORO1C, COX6A1, CPD, CPSF6, CPSF7, CREBBP, CRIPT, CS, CSF3R, CSNK1A1, CSNK1D, CST3, CTDNEP1, CTDSP1, CTDSP2, CTNNB1, CTSB,
CTSC, CTSD, CTSW, CTSZ, CUTA, CXCL1, CXCL2, CXCL3, CXXC5, CYBA, CYLD, CYTIP, DAZAP2, DCAF12, DCPS, DCTN5, DCXR, DDA1, DDB1, DDOST, DDX24, DDX39A, DDX41, DENND1A, DERL1,
DHX9, DIAPH1, DMAC2, DNAJA2, DNM2, DPF2, DRAP1, DROSHA, DUSP10, DUSP7, EBNA1BP2, ECD, EEF1D, EFHD2, EGR2, EHD1, EHMT2, EIF1B, EIF2AK2, EIF2B2, EIF3A, EIF3C, EIF3CL, EIF3D, EIF3E,
EIF3F, EIF3L, EIF3M, EIF4EBP1, EIF4H, EIF5, EIF5A, EIF5AL1, ELF4, ELP5, EMC7, ENO1, EP300, EPC2, EPHX1, EPS15, ERGIC3, ERP29, EWSR1, EZR, FAH, FAM117A, FAM168B, FAM222B, FARSA,
FCGR2A, FEM1B, FGR, FIBP, FKBP1A, FKBP1C, FLNA, FLOT2, FOXO1, FOXO3, FOXP1, FSCN1, FXN, GABARAP, GADD45B, GAPVD1, GATA1, GATA2, GATAD2A, GATAD2B, GGA1, GGH, GHITM, GIT1, GLCCI1,
GLUL, GNA13, GNAI2, GNAQ, GNB1, GOLGB1, GPS1, GPS2, GPX1, GRB2, GRN, GSE1, GSTP1, GYPC, GZMB, GZMH, H1-10, H2AX, H3-3A, H3-5, H3C13, H3C14, H3C15, HADHA, HBB,
HBD, HBP1, HDLBP, HEBP1, HIPK2, HIPK3, HJURP, HLA-DMA, HLA-DRA, HLA-DRB1, HLA-DRB3, HLA-DRB4, HLA-DRB5, HMGB2, HMOX1, HPCAL1, HPS1, HSD17B11, HSP90AA1, HSP90AA4P, HSP90AB1, HSP90AB3P, HSPA5, HTRA2, ICAM2,
ID2, IER3, IER5, IFFO2, IFI30, IFITM1, IFITM2, IFITM3, IFNAR2, IGF2BP2, IKZF5, IL1RN, ILK, INPP5D, INSIG1, IP6K1, IRF2, IRF9, ITGA5, ITGB2, JAK1, JOSD1, JTB, JUNB, JUND,
KAT7, KCNAB2, KCNN4, KCTD10, KDM5C, KDM6B, KHDRBS1, KHSRP, KLF13, KLF3, KLF6, KMT2E, KPNA2, KPNA3, KPNA4, LAMTOR1, LAMTOR3, LDLR, LENG8, LIG1, LIMD2, LIMK1, LMNB2, LPCAT3, LRRC25,
LRRC57, LRRC59, LRRFIP1, LSM12, LSP1, LY6E, LYN, MACROH2A1, MAD2L1BP, MAML1, MAP1LC3B, MAP1LC3B2, MAP2K3, MASTL, MAT2A, MBD1, MBD4, MBD6, MBOAT7, MCL1, MCM5, MCRS1, MDK, MED13, MED6,
MEF2A, MEGF9, MEPCE, METTL9, MLLT1, MOB3A, MPC1, MPRIP, MRPL24, MRPL37, MRPL38, MRPL53, MRTFA, MSI2, MSRB2, MTA1, MTMR2, MTPN, MTX1, MYADM, MYBBP1A, MYBL2, MYD88, MYH9, NAA15,
NAF1, NAGA, NAMPT, NAP1L4, NARF, NCS1, NCSTN, NDEL1, NDRG1, NDUFB9, NDUFS8, NDUFV2, NET1, NEU1, NFIC, NFKB2, NFKBIA, NFKBIB, NGDN, NOL11, NOLC1, NOMO1, NOMO2, NOMO3, NOP2,
NOP56, NOP58, NR4A2, NREP, NSD2, NSL1, NT5C2, NUFIP2, NUMB, NUP153, NUP214, NUTF2, NXF1, OAZ1, ODC1, OGFOD1, ORC1, OTUB1, P4HB, PABPC1, PABPC3, PACSIN2, PAFAH1B2, PBX2, PCBD1,
PCMTD2, PCNP, PDE4B, PDLIM5, PDLIM7, PDPK1, PDPK2P, PDS5A, PEDS1, PEDS1-UBE2V1, PFDN1, PFDN5, PFN1, PGAM1, PGAM4, PHB1, PHF12, PHPT1, PI4KB, PIAS2, PIK3AP1, PIK3R1, PIM2, PLAGL1, PLAUR,
PLEKHM1, PLGRKT, PLIN2, POLD2, POLR1E, POLR2G, POLR2H, PPDPF, PPIF, PPP1CA, PPP2R5E, PPP4C, PPRC1, PRDM10, PRDX3, PREX1, PRMT1, PRMT5, PRPF19, PRPF38B, PRPS1, PRRC2A, PSAP, PSMB2, PSMB3,
PSMB7, PSMC5, PSMD11, PSMD13, PSMD7, PSME1, PSMF1, PSTPIP2, PTBP1, PTCD3, PTK2B, PTPN1, PTPN6, PTPRE, PUM2, PXK, PYGO2, QSOX1, RAB22A, RAB35, RAB5A, RAB5C, RABIF, RAC2, RAD23A,
RAE1, RAF1, RALGDS, RALY, RARA, RBM22, RBM4, RCOR1, REL, REST, REXO1, RFC2, RGCC, RHEB, RHOB, RHOH, RIOK3, RIPK2, RNASE2, RNASE3, RNF10, RNF130, RNF187, RNF4, RNPEP,
RPA1, RPL13, RPL8, RPN2, RPRD2, RPS18, RPS5, RSBN1, RTF1, S100A11, SATB1, SCYL2, SEC61A1, SELENOO, SELENOT, SEPHS2, SEPTIN11, SEPTIN6, SEPTIN9, SERPINB1, SERPINB2, SERTAD1, SETD2, SFT2D2, SGTA,
SH3BGRL3, SH3BP1, SHB, SHC1, SHMT2, SIGMAR1, SIK1, SIK3, SIN3A, SINHCAF, SIRPA, SKI, SKP2, SLBP, SLC16A1, SLC20A1, SLC25A39, SLC25A5, SLC30A1, SLC30A7, SLC39A8, SLC40A1, SLC43A3, SLC7A5, SLC9A8,
SMAP1, SMARCC2, SMC1A, SMOX, SMU1, SNRNP200, SNRPA, SNRPA1, SNRPD3, SNX5, SOX12, SPATA2, SPRED2, SQSTM1, SREBF2, SRP72, SRPRA, SRSF1, SRSF6, SRSF9, SSBP2, SSBP3, SSNA1, SSR1, STAT3,
STIP1, STK24, STOML2, STRADB, STRAP, STX11, SUMF2, SUPT5H, SUPT7L, SURF4, SYAP1, SYK, TALDO1, TBC1D14, TBC1D9B, TECR, TFDP1, TFDP2, TFDP3, THAP1, THBS1, THRAP3, TIMM23, TIMM23B, TIMP2,
TIPARP, TJAP1, TLE3, TLE5, TLK2, TMED4, TMED5, TMEM39A, TNFRSF1A, TNFRSF1B, TNIP1, TNPO3, TOMM22, TOMM40, TOMM6, TOP2B, TPM3, TPP1, TPP2, TPRG1L, TRAF7, TRAPPC1, TRAPPC10, TRIOBP, TSC22D3,
TSN, TSPAN3, TSPYL1, TSPYL6, TTLL12, TUBA1C, TUBB2A, TUG1, TXN, TXN2, TXNIP, TYROBP, UBAP2, UBE2G2, UBE2M, UBE2S, UBE4B, UBR4, UBXN1, UFC1, UNK, UPK3BL1, UQCRC2, UROS, USP22,
USP36, UTP4, VAPA, VCP, VDAC1, VMP1, VPS25, WBP2, WDR55, XBP1, YBX1, YLPM1, YTHDF3, YWHAH, YWHAQ, ZC3H4, ZC3HAV1, ZCCHC2, ZDHHC3, ZEB2, ZFAND2A, ZFP36L1, ZNF142, ZNF276, ZNF384,
ZNF395, ZNFX1, ZNRF1, ZSWIM6
